Organism: Macaca mulatta
Source: Gene Ontology annotations
Aspect: molecular function
Evidence codes: IEA electronic annotation

Genes annotated directly (2):
- IL4 (interleukin 4): enables, IEA
- PIBF1 (progesterone immunomodulatory binding factor 1): enables, IEA

GO term: interleukin-4 receptor binding
Binding to an interleukin-4 receptor.
Identifier: GO:0005136
Parent terms: is a cytokine receptor binding; is a growth factor receptor binding
